# abnormality of the systemic arterial tree

Organism: Homo sapiens
Source: Harmonizome dataset GWASdb SNP-Phenotype Associations
Set type: phenotype
Association: gene-phenotype associations by manual GWAS curation
Measurement: genetic association by data aggregation from genome-wide association and other genetic association studies

An abnormality of the systemic arterial tree, which consists of the aorta and other systemic arteries. (Human Phenotype Ontology, HP_0011004)

Genes (1636):
CDKN2B-AS1, LIPA, ICAM1, CETP, ICAM5, LDLR, HPR, APOC1, PLPP3, ABO, ZC3HC1, ABCG8, ATXN2, APOE, S1PR2, ALDH2, MRPL4, PCSK9, PHACTR1, CFH, KCNQ1, LPA, CNNM2, AGXT2, DDAH1,
TCF7L2, PPM1E, SH2B3, ADAMTS7, TCF21, COL4A2, LIPC, HHIPL1, ICAM3, UBE2Z, PSMA4, PLA2G3, CDKAL1, NT5C2, PDE4A, CELSR2, SMARCA4, HECTD4, RNF43, MRAS, SMG6, WDR12, DNAJC21, MIA3, PIGQ,
NVL, ZC3H3, RASIP1, CDH13, BRAP, ANKS1A, DNAJC6, SERPINE1, LRPAP1, CSK, BTN2A1, RAD50, LPL, PSMB4, JPH3, PTPRN2, APOB, CUL9, OSGIN1, VOPP1, CCT2, NCOR2, HMGCR, SORCS2, TRDMT1,
CHRNA3, TRAPPC9, GLT1D1, ASIC2, TOMM40, ERGIC1, SLC17A4, COL13A1, FHIT, LARGE2, RAVER1, TCF25, NAA25, CST2, CXCL12, GRID2, LTBP2, BRIX1, ARHGAP24, SLC30A8, MYL2, FTO, CPLX2, IVD, ABCA1,
UHRF1, UBE2Q2P1, TPTE2, LZTR1, TAF4, TSPAN9, DIDO1, PCSK5, RELA, SPTBN4, RAD1, CDC37, ALDH1L1, SBF1, MIR9-2HG, NUTF2, IGF2BP2, ITPR3, STK32B, ITPK1, ERBB4, ABCG2, NUP210, PTPRD, GPSM3,
TSBP1, TRIM65, FUT7, ACSS1, ARVCF, CNTNAP2, TFF1, EMC8, TTC23L, MARCHF10, GCKR, TRIM37, DLG2, IRF5, GALNT2, ULK4, ZFHX3, CLEC16A, MCCC2, IL33R, JAZF1, ILF3, CARMIL1, PPARD, PIEZO1,
EIF2AK1, FOXN3, KCNMA1, PITRM1, ADGRB3, ADTRP, SLC17A3, MTHFR, MPPED2, SMOC2, SPTBN5, FADS2, PML, UGGT2, ROBO1, FBN1, EDNRA, FADS1, ITPKC, ADCY8, PNPLA3, SEMA5A, ABCC1, SMG8, ADAMTS9-AS2,
ST6GALNAC3, LAMA3, HDAC4, MAML3, LINC00240, MPO, CNTN4, IRF8, JCAD, BLK, ZNF204P, OSBPL10, WNK2, OPTC, ATP2B1, CP, ADAM17, TTC7A, TRIM47, ZPR1, CUX2, PAPPA2, POTEA, PRDM16, THSD4,
IL6R, ACAD10, KCNJ11, SUFU, ZNF536, PLXNA2, FCGR2A, ATP8B1, SLCO3A1, PEBP4, SPRR2B, FBN2, SLC7A8, ASAP2, KCTD10, CYP17A1, BCAT1, PCNX2, CNTN6, PRKAB1, SOX5, GPC6, LY6G6F, BMAL1, SLC25A45,
FRRS1L, LRCH1, ANO3, GLIS1, ACTR1A, AKAP13, IL1RAP, MAPKAP1, SRRM4, SNX29, ABCG5, TTC39B, ZSCAN31, ERC2, SYDE2, STYXL2, PTPN11, BTN3A3, LOC285692, SGCZ, HS3ST2, C2, CAMTA1, LRP1, DAB2IP,
EPB41L4B, SKIC2, MSRA, TRIB2, MTHFD1, SLC68A1, DAB1, BCL10, SVEP1, KIF12, FNDC3B, ATXN1, HNF4A, KIF26B, UNC5B, HCG18, ANKRD36B, CASC15, CARINH, ZNF165, CABCOCO1, LPAL2, THADA, SLC22A3, ARL15,
NCAM1, SCAND3, HCN4, PDK4, TMEM71, ILDR2, BIN1, ACO1, TYK2, SORBS2, SLC2A14, TNR, SLCO1B1, PLEKHA7, TTC1, FOXP1, GRIN2A, SGK1, SPRR2D, SLC12A9, LOC554223, NFATC1, STARD13, SPRR1B, OAS3,
CCDC63, TRIP6, HGSNAT, CDH6, NAV2, TTC41P, HLCS, HLA-F-AS1, POLR3B, ARNT2, UBE2K, BCAN, RBFOX1, FSTL4, ADGRD1, GRM7, TP73, NPAS3, RBM47, PCIF1, MB, SLC24A5, CTNNA3, BMPR1B, PTGDR,
HOOK3, TRAFD1, CDH4, TMEM26, BUD13, MACROD2, DNAH11, MCC, SLIT1, MYO6, ROBO2, AGXT, SMOC1, WBP2, E2F1, COL1A2, HCG9, GPR160, PREX1, ADAMTSL1, TRPM1, CPNE4, ZBTB16, MAB21L4, CBFA2T2,
LINGO2, NOTCH4, PLCD3, CACNB2, WFS1, LOC157273, CNTN1, CSMD3, IP6K3, DCC, ABL1, XRCC1, NRXN3, AGBL1, DNMT3B, SHPK, CLMN, PINX1, KCNN2, SUGP1, RNF213, ARHGAP44, PLCG2, PSKH1, SEMA3D,
HMGA2, MEGF11, PHACTR2, NDST1, BCAS1, DPEP3, CENPU, MTHFD1L, BCAP29, IGSF21, GALM, GPN1, PROCR, ADARB2, RORA, LARGE1, ABI3BP, MAD1L1, NOTCH2, BOLL, SIRPB2, NR1H3, C1orf52, IFT172, MARCHF1,
GLIS3, RGS12, RBMS3, PDE8A, COL11A2, ZNF512, NHERF2, SEPTIN9, CFAP77, CDKN2B, MTHFS, SRRT, ACKR1, LHFPL3, WWOX, PRDM15, DPEP2, BTN2A2, SLC35F5, MECOM, SPAG16, ATL1, SPATA31H1, PPARG, CA10,
ZNF664-FAM101A, ZNF664, KLHL29, MYT1L, SCN2A, UNC5C, TRIO, FMNL2, PHACTR3, PTGFR, LOC646626, ALOX5, MBP, SIRPA, EPB41L2, CR1L, SMAD3, LOC339975, HJV, ASB18, AR, KCNIP4, APOA5, PDGFB, TMEM132D, HLA-DOA,
ARL6IP6, PATJ, GTF3C2, COL14A1, TECRL, SLC22A1, ATP5MF, ZSCAN25, BUD31, ADAMTS6, SORCS3, SLC5A4, NXPE1, KIAA0319, CEP162, CNTN5, NFATC2, DIAPH3, ASTN2, PLXNA4, PHF20L1, VWF, MED30, MIAT, DNAJC5B,
HNF1A, DOCK9, HLA-DRA, CACNA2D3, FILIP1L, NLRC5, FLT1, RNF130, SPSB4, C1GALT1, PDCD11, ITIH3, LDLRAD3, ABHD2, MUCL3, COL24A1, LDB2, FNDC1, AGAP1, RPH3A, TMEM163, GALNT7, MRAP2, CHRDL1, DNM2,
NALF1, LOC100131289, SGCD, GCOM1, NAALADL2, PECAM1, CISD2, WDR36, HAVCR2, NIBAN2, TRIM31, SNAPC4, CADPS, TG, FAM107B, DNM3, NUDT14, GFI1B, NAA40, MCTP2, SPEF2, PAPSS1, GSR, EEF1DP3, TMPRSS4,
PPP1R10, HLA-B, CIMAP2, PKD1L2, NBEAL1, FMN2, RNF103-CHMP3, BTD, PELI1, SLC39A13, A2ML1, PDGFRL, CDKN2A, CLEC3A, SUSD1, ZNF655, PTCD1, GXYLT2, CRPPA, TFCP2, DLC1, ATP9A, ST8SIA3, SLC10A7, TMEM233,
TANC2, FBF1, ZNF717, MLIP, SULF2, ARL3, CD40, SEZ6L, ZCCHC24, TNXB, TRAPPC11, ARHGAP25, PDGFD, LITAF, ZNF101, BLOC1S5-TXNDC5, NUP50, SYCP2L, PRKCA, CELA2A, BET1L, AFG2A, OLFM4, LRP2, ACSL3,
RYR2, LTA, H2BC5, TYR, SOCS6, LRRC28, OFCC1, ZNF264, CASK, RIMS2, KCNK3, SERPINI1, ARMH3, GALNT13, KCNK13, LAMC2, TNIK, HAL, APOC1P1, PNPLA1, TNRC6B, CYP1B1-AS1, MRPL38, FAM13A, CASD1,
DNM1, YWHAQ, AFF3, TMEM181, CACNA2D4, TMPRSS15, MYO16, SH3TC2, NUCKS1, C10orf90, PMF1, DOCK6, ST3GAL4, CASZ1, OPRM1, SPATA7, ZNF385D, ALDH5A1, UNC13D, CNGB3, DOCK4, NCK2, NNT, TMEFF2, SLC28A3,
NECTIN2, PTPN13, COBLL1, LRP6, ZFPM2, CACNA2D1, FNDC4, NUMB, COL25A1, DTNB, CSMD1, CNTNAP5, WDR33, LPAR3, COL26A1, BHMT, HLA-DQB2, SPTLC1, TLL1, VIL1, DELEC1, PRPF6, RAB4B, PRIM2, SMC5,
RAPGEF1, PTPRT, LRRC55, RAI14, HIGD1C, FN1, PLD5, SEMA6D, LRP1B, UTP20, FURIN, BTBD1, LOC285627, EPHA6, MCOLN2, FUT9, ZFP14, ARFGEF3, MCF2L, AKAP6, SUCLG1, LUZP2, PDE1C, LOC100130301, KLF12,
SNTG2, CAPS2, EDC4, DOCK7, PYGB, MSI2, EPC1, CDH9, SLC1A1, KCNQ3, UMODL1, BLTP2, CCDC3, SLC18A1, CYP4F2, LRP5, HLA-DOB, SLC4A1AP, IAH1, PRMT8, RASGRP4, CTNNA2, TPTE2P1, PROCA1, SNRPA,
PUM3, ZNF366, SHC4, LOC100287329, IGSF5, NRG1, ATXN3, PLEKHO2, TFPI, SF3A1, PPM1L, PXDNL, SLC5A9, MAGI1, KLHL3, BAG6, DDX60L, BTLA, FGD5, CLCN3, STYK1, NIN, CENPQ, EMID1, EBF2,
LINC00474, SPG7, CHRM2, ENTREP2, RHBG, EYA4, STAB2, ZNF783, GRM4, ABCB5, ACOX1, IQCK, MYRF, HOTTIP, RPA3, TTC9, ZNF534, BCAS4, TDRD10, TSG1, NLRP9, GABRA1, UBE4B, ANTXR1, RGS13,
DDX56, ITIH1, PSMD14, ARSB, PRKG1, ABLIM2, MLXIPL, GRM3, BABAM2, EIF2B4, PPM1G, AGMO, AKT3, LGI2, SNX18, PROKR2, PREP, ZNF513, DCPS, KIF16B, CALHM1, NRBP1, SNX17, AMZ2P1, LHFPL6,
EPHB1, GRIA4, FBXL7, PSORS1C1, SLC39A8, TPRG1, PARVG, IBTK, OR5V1, LOC400499, VGLL4, REST, GPRC5B, REXO4, CEP128, PLPP4, IGF1, DNAJC13, PPT2, CDK17, MEF2A, DGCR2, RASSF3, TMEM258, HADHA,
PLXDC2, PHLDB2, CHDH, MKLN1, GALNT14, FAM114A1, PZP, TRMT9B, FANK1, ZBBX, MCF2L2, ROR2, ACTN1, HLA-DQA2, HHAT, GPR158, ALK, RBP2, KAT2B, LINC01600, DRC8, DDX20, ANO6, TOP1, KAZN,
RBBP4, SYN3, SLC26A9, SH3BP4, ELOVL5, UQCC2, PPP1R36, LSAMP, GAD2, DCHS1, ZC3H11D, MTBP, NUMBL, IL16, SACK1B, OTOG, MICA, IGF1R, EGFEM1P, BACH2, ASB2, SORCS1, RIMS1, GABRG3, ZMAT4,
LGR5, ZNF423, SETD5, CHL1, GUCY2D, SLC6A5, COL23A1, SORBS1, FEN1, LRRC49, STOML3, SIK2, SETBP1, LEPROTL1, PTN, HOMER1, RALYL, FOXP2, C6orf47, TENM2, MYEF2, PRKN, CTR9, SLC9A9, KCNQ5,
SCHIP1, BCL2L2, LOC284395, RELN, ZNF334, RAX, DTNA, KCTD16, IL4R, XPNPEP1, PTPRG, ANK1, GDNF, MMS22L, HNF4G, ST3GAL3, RDH16, TPCN2, BBX, C4orf33, MTMR2, UBA2, SLC22A23, LOC100507424, GABRR1,
NRDE2, SULF1, TTC27, ATP10D, JPH2, MMUT, RBM20, EGLN2, SLC38A4, NYAP2, CNTN3, KHDC1L, KDM4B, NUP93, CALD1, SHROOM3, TRIM9, CLNK, MYRIP, LOC100506289, RGS7, BARD1, SPMAP2L, TRIM27, CADM1,
TFEB, PIKFYVE, DEF6, PPP2R2C, MINDY4, ST8SIA1, LY86, AURKC, GABBR2, HS6ST3, TEAD3, FAM187B, ARHGEF4, GALNTL6, MAP4K3, HEG1, C9orf72, DMGDH, NAV3, HCG27, KIAA0825, CMBL, DLK1, PLEKHG1, DACT3,
PLXDC1, LOC100507291, ARHGAP20, CLASP1, NLRP11, KIRREL3, CDSN, PDE9A, SPATA17, MATN2, AMPD3, DGKI, PARVA, CLVS2, ACOT11, CD59, TGFA, KIZ, GAB1, DHX57, GRID1, LRRC74A, TAP1, PROS1, ARPP21,
SCD5, ERAP1, FYN, VANGL1, SOSTDC1, GEMIN6, MAP3K1, HEPACAM2, CELF2, TPTE2P6, INKA2, LRRC20, APBB2, CACNA1I, CACNA1E, ARHGEF11, PDGFRA, OXTR, HCG23, KPNA5, ADGRG5, TOR1A, DNER, BMPER, ITPR2,
BLNK, SMYD4, TBL2, GNG12, SLC25A44, THAP10, PIGN, DLGAP1, PNKD, LINC00578, UBA6, ALDH1A2, C1orf21, NPR1, PPP1R18, HNRNPA3, TBC1D8, NRXN2, MSH5, KCNIP3, ATP8B4, PACRG, TBXAS1, PLB1, PTPRE,
ICA1L, PRICKLE2, CNRIP1, PDE11A, SRGAP3, GNA13, TULP1, PTPN4, ABCC9, MAPK9, LRRC43, SAMM50, STAU2, BAZ1B, SP140, LMO1, RALGPS1, CCDC60, TMEM169, DOCK2, HEATR5B, IGFBP7, SGCG, BCL2L11, STK35,
PSMD11, KCNK2, SEMA6B, NCOA2, COL5A3, PDE10A, ADGRV1, PCCA, GPAT4, SUGCT, ZNF217, CCT5, ASRGL1, THRB, SERINC5, PRICKLE1, XRCC5, USP6NL, GMDS, LDAF1, DOK6, GPC5, CCDC6, ADAM28, DIRAS2,
CORIN, L3MBTL4, CDH11, ANK3, TMEM165, PAK5, DENND1B, CALCRL, UST, TNNT2, PPM1H, C5orf34, FLOT1, KIRREL1, GRAP2, LINC01630, DENND1A, VWC2L, PIGR, ARHGAP42, FSTL5, MRTFA, MED27, DDX55, PPP1R13B,
MBL2, CARM1, FHOD3, HDAC9, EBF1, TUBD1, STC1, PRR5L, CHSY3, SCGN, PARVB, LOC100505938, PTPRZ1, TM4SF4, MTCH2, TANC1, FAM241B, LOC100507462, ATE1, DHX32, C19orf38, OAS2, ZNF385B, PHGDH, FOXK1,
STK33, IGF2, LOC100507195, PLA2G4C, PCGF6, NGEF, LINC00470, ST6GAL2, TIMELESS, PKNOX1, ART1, LINC00507, MAGI2, IFI27L1, ST8SIA4, VPS50, SLC25A37, ZBP1, GYS2, CCDC68, CREB3L2, LOC100131347, ABCA4, LRMDA, CDH2,
JAKMIP2, EPDR1, TNFAIP6, LINC00343, HUNK, TMC1, FAM184A, FBXO40, TOR1B, CTNNAL1, THAP2, NELL1, DCUN1D2, ATF6B, METTL15, SFMBT1, DYNLT5, GADL1, COLGALT2, KLHDC7A, GBE1, TMEM245, SH3PXD2A, GRM8, CARD10,
TMOD1, LARP6, LRRTM4, SRSF7, CARF, FGD6, BNC1, PGR, SPEG, HACD4, RBM18, WDR49, SH2D4A, DOCK1, ANLN, CMAHP, FAM149A, CAMK1D, ARHGAP6, CLEC4A, ELP1, NCOA5, KDM1B, SMYD3, AK9,
UBASH3A, MIOS, PCGEM1, PHRF1, FARP2, KLC1, DRD2, CORO7, RPA1, EFEMP1, LOC100288974, TCTN3, AKNA, CAVIN3, MEIS2, TEX36, WASF3, KCNN3, TMEM8B, CMIP, C8orf34, DCAF5, LCT, ZNF580, CWC27,
RHBDD1, LAMP1, ALDH9A1, PIK3R6, MEOX2, FGFR1, BFSP1, SLC6A6, AUTS2, KLHDC10, CELSR1, CABS1, EIPR1, POU4F3, SYT14, GARNL3, EPB41L4A, GYPA, DSCAML1, LOC100129636, CASP9, FGF17, IL33, HCG26, GPLD1,
CMC1, XRN2, EVA1C, HAND2-AS1, LINC00558, TRIM40, PDIA3, DPP4, STAT5B, BID, KLHL8, TP53BP1, SORL1, ABLIM1, MCTP1, ADARB1, STX8, TUSC3, DDX39B, ABRACL, NFKBIL1, TMPRSS6, BRINP3, DHRS12, OSBPL8,
RSRP1, SDC2, AKR1C8, TRPM3, DCST1, GPHN, ERN1, PGBD1, SUPT3H, GNAL, NOS3, NQO1, AFF1, PLEKHM3, ADAMTSL3, PIP4K2A, TIMP2, CACNA1C, PDE6C, LRRK2, PSMB9, EYS, CPNE5, MICAL2, IL17RB,
WDFY2, ZNF311, ESR1, TM6SF1, FLNB, PRKCE, CEP112, MAGI3, CCDC186, HFE, RFX2, NRG4, ANKRD42, MMP20, TGFB3, SEMA3A, PCSK2, MIR99AHG, INS-IGF2, SLC8A3, MYO1D, PVT1, SACK1F, LOC643339, SMPD1,
ADAMTS3, CATSPER2, WDR76, TGM7, MYLK, GLI3, MEF2C, PLAUR, WDR7, LOC645177, RAD54L, PPP2R5C, DHX16, METTL16, P2RY6, CHST3, SUSD5, NRM, PKHD1L1, LAMA2, COMMD1, METTL24, RBMS1, PAX5, RAP1GAP,
MPZ, LCMT2, HDGFL3, ACBD3, HLA-DMB, AQP10, FAM124B, STIM1, CDH8, WRN, PSMB8, CISD1, NOX4, GRK5, UCP1, ABCC13, SIM1, PON2, DOCK5, TF, ZDHHC23, PSMF1, ALPK1, ECSIT, UTS2B,
SLIT3, CCDC102A, PCMTD1, ITGB1BP1, MON2, ZSCAN29, POLR1H, MUC22, LDLRAD4, ANKRD6, RSPH1, KPNA7, POU6F2, ZMYND11, POLG, RASL10B, LNX2, UBD, TTLL6, LPCAT1, SEC11C, AKAP5, NUAK1, PDK1, TAFA2,
CYP4F11, STOX2, EHMT2, ACOXL, ZDHHC14, GUCY1A2, C5, COL22A1, HECW2, JARID2, LMOD1, TESMIN, DHX37, INSC, PARM1, POLR1HASP, PRKCQ, ADORA2B, OSTF1, LOXHD1, MACF1, USP44, FMN1, HMGXB4, KSR2,
CUX1, ADAM19, CD163, ITPRID1, PBX1, PAFAH2, LOC100506851, MDGA2, TOP3B, AKR1C3, HMGCLL1, SH2D5, LINC02393, MAML2, TMEM232, LUZP1, PAPLN, RING1, ZBTB1, DEMA1, RIPOR2, CC2D2A, ZNF665, TH, PCAT4,
JHY, CFB, CCDC170, TBX18, CASQ2, ARSG, PEX13, CYP4F12, CDH23, BMP4, TNFRSF1A, DYM, ADGRL4, PCYOX1, DAAM1, KRT80, NHERF1, CSF2RB, NTRK2, NR1I2, TEAD4, ITGA9, NINJ2, PTPRS, CALCR,
FER, NAT1, EIF4E3, PLEKHA3, SLC4A4, IL40, DPYD, GRIP1, TSPAN18, AXIN1, RNF123, HNF1B, KDR, LOC400794, HMCN2, HIVEP3, SEC22B, CALN1, HAPLN1, TRIM32, USP10, CD276, NR3C2, NTRK3, VSTM4,
LLGL2, MINDY2, TBC1D9, TTC28-AS1, RORB, ADAMTS17, ENPP4, RAB20, DAW1, PLOD1, GABRP, VPS4B, EIF4G3, EVC2, ANGPTL4, PPFIA2, FKBP5, LOC284294, GJB2, TTC19, TSC22D1, BTBD9, SH3RF2, P3H2, ACOT12,
PDE4D, SLC13A1, TMEM213, PCDH7, IL5RA, RHOT2, PDIA2, SLC25A21, TAFA5, SDK1, KRT4, LRRC8D, XIRP2, SELP, COBL, KLF7, NR2C1, KIF2B, NLGN1, KCNV1, TRIM10, MAP3K14, LRBA, CNIH3, ZNF784,
CTNND2, SYNPR, SH3GL3, F13A1, GTF2A1L, NOS1AP, LHFPL2, LOC728755, GAL, HLF, SULT1B1, RCSD1, ROR1, NDUFA10, CMTR1, ATP2B2, HSP90AA6P, CELF3, ATP6V0D1, SYNPO2, TRIM39, CPT2, ZNF182, PLEKHD1, COL6A6,
SLC2A8, LOC283038, GAS7, CLIP1, ANKS1B, IPMK, FOXO3, TPGS1, ABCG1, ADD1, MTUS1, MYO18B, LRRC4C, CERS6, COL4A1, NRIP1, PSD3, HPCAL4, INAVA, WHR1, PDE3A, DHCR7, LRRC27, ILDR1, HSD17B12,
GPX5, ADK, CRB1, PTPRM, CYP19A1, CACNG2, TAB2, MDS2, GLDC, CUBN, VAMP8, SNRPN, PCDHB7, EXT1, CRADD, MAPKAPK3, CASR, USP24, KNTC1, NRSN1, ESR2, ABCB11, ZSWIM6, PRELID2, EFR3A,
TSPAN5, UBA3, LEMD1, MTUS2, OSBPL6, PDGFC, BCAR3, ST8SIA2, CRACR2A, SNAPC3

Link: http://jjwanglab.org/gwasdb/gwasdb2/gwasdb2/go_trait/HP:0011004
